Compound: SILDENAFIL
Species: Homo sapiens
Database: DGIdb

Targets (11):
- ACE (angiotensin I converting enzyme): PharmGKB
- GNB3 (G protein subunit beta 3): PharmGKB
- ABCC5 (ATP binding cassette subfamily C member 5): inhibitor; GuideToPharmacology
- VEGFA (vascular endothelial growth factor A): PharmGKB
- ARG1 (arginase 1): PharmGKB
- NOS3 (nitric oxide synthase 3): PharmGKB
- PDE6C (phosphodiesterase 6C): inhibitor; GuideToPharmacology
- PDE5A (phosphodiesterase 5A): inhibitor; ChEMBL, GuideToPharmacology, TEND, TdgClinicalTrial
- SLCO1B3 (solute carrier organic anion transporter family member 1B3): inhibitor; GuideToPharmacology
- CYP3A4 (cytochrome P450 family 3 subfamily A member 4): DTC, PharmGKB
- SLCO2B1 (solute carrier organic anion transporter family member 2B1): inhibitor; GuideToPharmacology
